# lipid hydroxylation

Organism: Homo sapiens
Source: Harmonizome dataset GO Biological Process Annotations 2023
Set type: biological process
Association: gene-biological process associations from curated gene annotations
Measurement: association by literature curation

Genes (7):
CYP3A7, CYP3A5, CYP3A4, CYP2E1, CYP4A22, CYP1A1, CYP2C8

Link: http://amigo.geneontology.org/amigo/term/GO_0002933
